# HCC1500

Organism: Homo sapiens
Source: Harmonizome dataset COSMIC Cell Line Gene CNV Profiles
Set type: cell line
Association: gene-cell line associations by copy number variation of gene across cell lines
Measurement: copy number variation by microarray

disease: primary ductal carcinoma (Cell Line Ontology, CLO_0003639)

High copy number (32):
- CXCL2 (C-X-C motif chemokine ligand 2)
- LOC541467
- AREG (amphiregulin)
- MTHFD2L (methylenetetrahydrofolate dehydrogenase (NADP+ dependent) 2 like)
- EREG (epiregulin)
- CXCL3 (C-X-C motif chemokine ligand 3)
- PPBPP2 (pro-platelet basic protein pseudogene 2)
- PF4 (platelet factor 4)
- CXCL5 (C-X-C motif chemokine ligand 5)
- PPBP (pro-platelet basic protein)
- EPGN (epithelial mitogen)
- MYEOV (myeloma overexpressed)
- FGF3 (fibroblast growth factor 3)
- FGF4 (fibroblast growth factor 4)
- FGF19 (fibroblast growth factor 19)
- CCND1 (cyclin D1)
- LTO1 (LTO1 maturation factor of ABCE1)
- KCNU1 (potassium calcium-activated channel subfamily U member 1)
- CAPZA3 (capping actin protein of muscle Z-line subunit alpha 3)
- PLCZ1 (phospholipase C zeta 1)
- PIK3C2G (phosphatidylinositol-4-phosphate 3-kinase catalytic subunit type 2 gamma)
- LOC100506393
- PLEKHA5 (pleckstrin homology domain containing A5)
- ADRB3 (adrenoceptor beta 3)
- RAB11FIP1 (RAB11 family interacting protein 1)
- LOC728024
- ERLIN2 (ER lipid raft associated 2)
- BRF2 (BRF2 general transcription factor IIIB subunit)
- ZNF703 (zinc finger protein 703)
- ADGRA2 (adhesion G protein-coupled receptor A2)
- PLPBP (pyridoxal phosphate binding protein)
- GOT1L1 (glutamic-oxaloacetic transaminase 1 like 1)

Low copy number (41):
- SUN2 (Sad1 and UNC84 domain containing 2)
- GTPBP1 (GTP binding protein 1)
- DNAL4 (dynein axonemal light chain 4)
- BET1L (Bet1 golgi vesicular membrane trafficking protein like)
- RIC8A (RIC8 guanine nucleotide exchange factor A)
- CIMAP1A (ciliary microtubule associated protein 1A)
- SIRT3 (sirtuin 3)
- RASSF1 (Ras association domain family member 1)
- TUSC2 (tumor suppressor 2, mitochondrial calcium regulator)
- NPRL2 (NPR2 like, GATOR1 complex subunit)
- CYB561D2 (cytochrome b561 family member D2)
- CACNA2D2 (calcium voltage-gated channel auxiliary subunit alpha2delta 2)
- HYAL2 (hyaluronidase 2)
- ZMYND10 (zinc finger MYND-type containing 10)
- TMEM115 (transmembrane protein 115)
- JOSD1 (Josephin domain containing 1)
- RHD (Rh blood group D antigen)
- LOC646214 (p21 (RAC1) activated kinase 2 pseudogene)
- HERC2P7 (HERC2 pseudogene 7)
- GOLGA6L6 (golgin A6 family like 6 (gene/pseudogene))
- GOLGA8CP (golgin A8 family member C, pseudogene)
- NF1P2 (neurofibromin 1 pseudogene 2)
- NBEAP1 (neurobeachin pseudogene 1)
- POTEB (POTE ankyrin domain family member B)
- HERC2P3 (HERC2 pseudogene 3)
- IZUMO3 (IZUMO family member 3)
- IFNA16 (interferon alpha 16)
- IFNA17 (interferon alpha 17)
- IFNA7 (interferon alpha 7)
- IFNA14 (interferon alpha 14)
- IFNA10 (interferon alpha 10)
- IFNA22P (interferon alpha 22, pseudogene)
- IFNA5 (interferon alpha 5)
- KLHL9 (kelch like family member 9)
- ELAVL2 (ELAV like RNA binding protein 2)
- IFNA6 (interferon alpha 6)
- IFNA13 (interferon alpha 13)
- IFNA2 (interferon alpha 2)
- IFNA8 (interferon alpha 8)
- IFNA1 (interferon alpha 1)
- IFNE (interferon epsilon)
